GO term: transcription elongation by mitochondrial RNA polymerase
Species: Homo sapiens
Database: Gene Ontology annotations
Description: The extension of an RNA molecule after transcription initiation and promoter clearance at mitochondrial promoter by the addition of ribonucleotides catalyzed by a mitchondrial RNA polymerase.
Identifier: GO:0006392
Synonyms: RNA elongation from mitochondrial promoter; transcription elongation from mitochondrial promoter
Parent terms: is a mitochondrial RNA metabolic process; is a DNA-templated transcription elongation; part of mitochondrial transcription
Aspect: biological process
Evidence codes: IEA electronic annotation

Genes annotated directly (1):
- TEFM (transcription elongation factor, mitochondrial): involved in, IEA
